FXR2 (FMR1 autosomal homolog 2)
Homo sapiens, TFLink, small- and large-scale evidence

Targets (3410):
AAAS AAGAB AAMP AAR2 AARS1 AARSD1 ABAT ABCA1 ABCA10 ABCA5 ABCA7 ABCB8 ABCB9 ABCC4 ABCD1 ABCE1 ABCF2 ABHD11 ABHD12 ABHD17C ABHD2 ABI1 ABITRAM ABR ABT1
ABTB1 ACACA ACADM ACADVL ACIN1 ACLY ACO2 ACOT13 ACOT7 ACOT8 ACOX3 ACP2 ACSF3 ACSL3 ACTN1 ACVR1 ACVR1C ACYP2 ADA ADAM10 ADAMTS6 ADAMTSL2 ADAMTSL5 ADAP1 ADAP2
ADAT1 ADAT2 ADAT3 ADCK1 ADCY7 ADD3 ADGRA3 ADGRB2 ADGRE3 ADGRE5 ADGRF4 ADH1B ADH4 ADNP ADPGK ADRA1D ADSL AFF1 AFF4 AFP AGBL3 AGFG2 AGGF1 AGK AGL
AGO1 AGPAT1 AGRN AHCYL2 AHNAK2 AHSA1 AIG1 AIRIM AJUBA AK2 AK7 AK8 AKAP17A AKAP7 AKAP8L AKIRIN1 AKR1B1 AKR1C4 AKR7A2 ALAD ALDH1A2 ALDH3A2 ALDH3B2 ALDH9A1 ALDOC
ALG10 ALG10B ALG11 ALG1L1P ALG5 ALKBH2 ALKBH3 ALKBH4 ALKBH7 ALOXE3 AMBRA1 AMDHD2 AMER1 AMH AMN1 ANAPC10 ANAPC15 ANAPC2 ANGEL2 ANKHD1 ANKHD1-EIF4EBP3 ANKIB1 ANKMY2 ANKRD1 ANKRD10
ANKRD11 ANKRD13A ANKRD13C ANKRD16 ANKRD17 ANKRD24 ANKRD35 ANKRD36 ANKRD44 ANKRD50 ANKZF1 ANO9 ANP32A ANP32B ANP32E ANXA7 ANXA9 AOPEP AP1G2 AP2A1 AP2B1 AP3D1 AP3S2 AP4M1 AP4S1
AP5Z1 APBA3 APEX2 APLF APOH APPBP2 APPL2 APTX AQP5 AQR ARAF ARAP1 ARAP2 AREL1 ARF1 ARFGAP1 ARG2 ARHGAP11B ARHGAP21 ARHGAP28 ARHGAP29 ARHGAP32 ARHGAP4 ARHGAP5 ARHGDIA
ARHGEF1 ARHGEF3 ARHGEF39 ARID1B ARID4B ARID5A ARIH2 ARL4A ARL4D ARL5A ARL6 ARMC10 ARMCX6 ARMH3 ARPC3 ARPC4 ARPC4-TTLL3 ARPC5L ARPP21 ARRB1 ARRB2 ARRDC2 ARRDC3 ARRDC4 ARSD
ARSG ASH1L ASH2L ASMTL ASPG ASPSCR1 ASTN2 ASXL2 ATAD2 ATAD3A ATAD3B ATAD5 ATF4 ATF7 ATF7-NPFF ATF7IP ATF7IP2 ATG16L2 ATG7 ATG9A ATL2 ATOSB ATP10B ATP11A ATP1A1
ATP1B3 ATP2A3 ATP2B1 ATP2B4 ATP5F1A ATP5F1B ATP5F1E ATP5IF1 ATP5MF ATP5MF-PTCD1 ATP5MJ ATP5PB ATP5PD ATP6V0A2 ATP6V0D1 ATP6V1E2 ATP7B ATP8A1 ATP9B ATR ATRIP ATRX ATXN10 ATXN1L ATXN2L
ATXN3 ATXN7L1 AURKAIP1 AVPI1 AXDND1 AXL B2M B3GALT4 B3GNT3 B4GALT3 B4GALT4 B4GALT7 B9D2 BABAM1 BAD BAG4 BAHD1 BAIAP2 BAIAP3 BAK1 BAP1 BAP18 BATF BAZ1B BBOX1
BCAP29 BCAP31 BCAS2 BCAS3 BCKDHA BCKDK BCL10 BCL2L2 BCL3 BCL6 BCL7B BCL9L BCLAF1 BCO2 BDH1 BDP1 BECN1 BET1 BHLHA15 BICD2 BICDL1 BICRA BIN3 BIRC2 BIRC5
BLOC1S2 BLOC1S3 BLOC1S5 BLOC1S5-TXNDC5 BLVRB BMAL1 BMI1 BMPR1B BNIP1 BOD1L1 BOLA3 BOP1 BORCS7 BORCS7-ASMT BORCS8 BPGM BRAF BRCA1 BRD2 BRD9 BRF2 BRME1 BRMS1 BRPF1 BRWD1
BSN BTBD2 BTBD9 BTG1 BYSL BZW1 BZW2 C10orf90 C11orf52 C11orf68 C12orf76 C15orf40 C16orf46 C16orf95 C17orf75 C19orf12 C19orf25 C19orf38 C19orf53 C19orf81 C1D C1GALT1C1 C1orf159 C1orf185 C1orf21
C1orf210 C1orf52 C1orf53 C1QL1 C21orf91 C22orf39 C2CD2 C4BPB C4orf36 C5orf15 C5orf22 C5orf34 C6orf132 C8orf33 C8orf58 C8orf82 C9orf72 CA11 CA13 CAAP1 CABLES2 CACNA1D CACNA2D4 CACTIN CACUL1
CACYBP CADM1 CALCOCO1 CALHM4 CALM1 CALM2 CALM3 CALR CAMK1 CAMK2D CAMK2N1 CAMSAP2 CANT1 CANX CAP1 CAP2 CAPG CAPN1 CAPN8 CAPS2 CAPZA2 CAPZB CARD10 CARD6 CARM1
CARMIL1 CARS1 CASC3 CASP9 CASTOR3P CASZ1 CATSPERD CBLC CBX5 CC2D1A CCDC12 CCDC124 CCDC125 CCDC134 CCDC141 CCDC142 CCDC146 CCDC159 CCDC163 CCDC18 CCDC190 CCDC192 CCDC196 CCDC25 CCDC3
CCDC34 CCDC51 CCDC59 CCDC61 CCDC71 CCDC82 CCDC83 CCDC85C CCDC86 CCDC9 CCDC91 CCHCR1 CCNB1 CCND1 CCNF CCNG2 CCNH CCNI CCNK CCNL2 CCNT1 CCT4 CCT6B CD24 CD2AP
CD46 CD55 CD82 CDC123 CDC16 CDC23 CDC26 CDC27 CDC34 CDC42BPA CDC42EP1 CDC42EP3 CDC42SE1 CDC50A CDCA2 CDCA4 CDCA5 CDCA7 CDCA7L CDH11 CDH15 CDH17 CDHR5 CDIPT CDK11A
CDK11B CDK12 CDK4 CDK5R1 CDK5RAP1 CDKAL1 CDKN2C CDON CDYL CEACAM19 CEBPG CELF1 CELSR1 CELSR3 CENPA CENPBD1P CENPE CENPF CENPK CENPQ CENPS CENPS-CORT CENPT CENPU CENPW
CENPX CEP112 CEP162 CEP20 CEP41 CEP55 CEP57L1 CEP89 CERS5 CES2 CFAP20 CFAP221 CFAP298 CFAP298-TCP10L CFAP45 CFAP52 CFAP57 CFAP65 CFAP68 CFAP69 CFAP96 CFDP1 CGN CHAMP1 CHCHD6
CHI3L2 CHLSN CHMP1B CHMP4B CHN2 CHP1 CHTF18 CIAO2B CISD2 CISH CIT CKAP2 CLASRP CLCN3 CLCN5 CLDN2 CLDN4 CLDN6 CLIC1 CLIC4 CLIP4 CLK1 CLK3 CLNK CLNS1A
CLP1 CLPX CLTB CLTC CLTCL1 CLU CLUL1 CMKLR2 CNDP2 CNGA4 CNIH3 CNKSR1 CNKSR3 CNNM2 CNNM3 CNOT12 CNOT2 CNOT6L CNOT7 CNOT8 CNTRL CNTROB COA7 COBL COG4
COIL COL1A1 COL4A2 COL4A3 COLEC10 COLEC11 COMMD1 COMMD2 COMMD5 COMMD6 COMT COMTD1 COPE COPS2 COPS6 COPS7B COPS8 COPS9 COPZ1 COQ10A COQ4 COQ8B CORO1A COX16 COX19
COX8A CPD CPEB4 CPLX1 CPNE1 CPNE7 CPOX CPSF1 CPSF4 CPT2 CPTP CPVL CRABP2 CRBN CREB3L4 CREBBP CREBL2 CRHR1 CRIM1 CRIPAK CRTAM CRTC1 CRY1 CRY2 CSNK1D
CSNK1E CSNK1G1 CSNK1G2 CSNK2B CSRNP2 CST3 CSTPP1 CTDP1 CTDSP2 CTDSPL2 CTNNA1 CTNNB1 CTNNBIP1 CTNNBL1 CTR9 CTSA CTSB CTSE CTSH CTSV CTU2 CUEDC1 CUEDC2 CUL2 CUL3
CUL5 CWC25 CWF19L1 CXCR4 CYB561 CYB5A CYB5R1 CYB5R4 CYB5R5 CYBC1 CYCS CYFIP1 CYLD CYP20A1 CYP27A1 CYP2R1 CYP51A1 CYREN CYRIB CYTH2 CYTIP DAGLB DAZAP2 DBNL DBP
DCAF16 DCAF17 DCAF5 DCAF8 DCP1A DCPS DCUN1D4 DDHD2 DDIT3 DDR1 DDX1 DDX11 DDX18 DDX19A DDX19B DDX23 DDX41 DDX46 DDX47 DDX49 DDX51 DDX55 DDX56 DDX6 DDX60L
DEAF1 DELEC1 DENND1B DENND6A DENND6B DEPP1 DEPTOR DERA DESI1 DET1 DEXI DGAT2 DGCR6L DGKD DGLUCY DGUOK DHCR24 DHDDS DHPS DHRS1 DHRS11 DHRS13 DHX15 DHX16 DHX29
DHX30 DIABLO DIAPH3 DKFZp434P228 DKK1 DLAT DLC1 DLG2 DLG4 DLGAP4 DLST DMAC2 DMTF1 DMXL1 DNAAF1 DNAAF10 DNAAF19 DNAAF5 DNAH11 DNAH2 DNAH7 DNAI7 DNAJB1 DNAJB11 DNAJB12
DNAJB4 DNAJB5 DNAJC10 DNAJC11 DNAJC16 DNAJC25 DNAJC25-GNG10 DNAJC7 DNAJC8 DNM1 DNM2 DNMBP DNMT1 DNTTIP1 DNTTIP2 DOCK4 DOHH DOK1 DOK4 DOLPP1 DORIP1 DOT1L DPEP1 DPF1 DPH1
DPH2 DPH3 DPH6 DPH7 DPM2 DPM3 DPP7 DPP8 DPY30 DRAP1 DRC3 DRG1 DRG2 DROSHA DSP DST DSTYK DTL DTWD1 DUS1L DUS2 DUS3L DUSP10 DUSP19 DUSP22
DUSP3 DUSP4 DUSP7 DUSP8 DUT DVL2 DXO DYM DYNC2I1 DYNLL1 DYRK2 DZIP1L E2F3 EBNA1BP2 ECD ECE1 ECI2 ECT2 EDA EDC3 EDC4 EDF1 EDN1 EED EEF1AKMT3
EEF1B2 EEF2KMT EEIG2 EFCAB13 EFCAB14 EFCAB6 EFCAB7 EFEMP2 EFHB EFHC1 EFNA1 EFNA3 EFNA5 EFR3A EFTUD2 EGLN2 EGLN3 EHBP1 EHBP1L1 EHD1 EIF2AK3 EIF2B1 EIF2B2 EIF2B4 EIF2D
EIF3E EIF3F EIF3H EIF4A1 EIF4A2 EIF4ENIF1 EIF4G3 ELAC2 ELF1 ELF3 ELK4 ELL ELL2 ELMO2 ELOB ELOVL1 ELOVL6 ELP1 ELP2 EMC1 EMC10 EMC2 EMC3 EMC4 EME1
EMP1 ENAH ENC1 ENDOV ENGASE ENHO ENO1 ENOSF1 ENSA ENTPD2 ENTPD6 ENTREP3 EOGT EP300 EPB41 EPB41L5 EPHA2 EPHA4 EPHB3 EPM2AIP1 EPN1 EPN2 EPN3 EPS8 EPS8L2
EPSTI1 ERAP1 ERBB2 ERC1 ERCC1 ERCC2 ERCC6L2 ERCC8 ERH ERI1 ERI3 ERICH6 ERLIN1 ERLIN2 ERLN ERN1 ERV3-1 ESCO1 ESPL1 ESRP2 ESS2 ESYT1 ETFRF1 ETHE1 ETV3
ETV4 EVA1C EVI5L EXD1 EXO1 EXOC4 EXOC8 EXOSC5 EXOSC6 EXOSC7 EXOSC8 EXT1 EXTL3 EZR F12 F3 FAAP20 FAAP24 FAF1 FAF2 FAHD2A FAM107B FAM114A1 FAM114A2 FAM117A
FAM120A FAM120AOS FAM131A FAM133B FAM13A FAM13B FAM149B1 FAM156A FAM177A1 FAM186A FAM187A FAM199X FAM204A FAM221B FAM227B FAM228B FAM24B FAM32A FAM3B FAM47E FAM53C FAM76A FAM81A FAM86C1P FAM91A1
FANCD2 FANCI FANK1 FARS2 FASTKD3 FAT1 FAU FBH1 FBXL12 FBXL13 FBXL14 FBXL18 FBXL19 FBXL20 FBXL5 FBXL9P FBXO11 FBXO28 FBXO31 FBXO38 FBXO45 FBXO48 FBXW2 FBXW7 FBXW9
FCF1 FCHO1 FCHSD1 FDPS FDXACB1 FERMT1 FERRY3 FEZ2 FGA FGD3 FGF18 FGF22 FGF9 FGFR3 FGFR4 FKBP14 FKBP3 FKBP5 FKBP8 FKTN FLAD1 FLII FLNA FLNB FLOT2
FLVCR2 FMO1 FOS FOSB FOSL1 FOXA2 FOXJ2 FOXK1 FOXK2 FOXN3 FOXO6 FOXP4 FOXQ1 FPR1 FRAT1 FRMD6 FTH1 FTO FUS FUT8 FUZ FYN FZD7 G2E3 G3BP1
G6PC3 GAB1 GABARAP GABARAPL1 GABPB2 GAK GALC GALE GALK2 GALNS GALNT10 GALNT12 GALNT18 GALNT8 GAN GANAB GANC GAR1 GARIN5A GARNL3 GARRE1 GATA4 GATA6 GATAD2A GATB
GATC GBF1 GCAT GCC1 GCC2 GCDH GCSH GDAP2 GDF15 GDF9 GDPD3 GEMIN6 GET3 GET4 GFER GFI1B GFM2 GFPT2 GFUS GGACT GGPS1 GHITM GIN1 GINS2 GINS4
GK GKAP1 GLI1 GLI4 GLMP GLO1 GLOD4 GLRX2 GLS GLTP GLYCTK GM2A GMFG GNA11 GNAI2 GNAS GNB1 GNG7 GNL3 GNPDA1 GNPTG GOLGA3 GOLGA6L2 GOLT1B GON4L
GPALPP1 GPAM GPANK1 GPAT3 GPATCH11 GPATCH4 GPBP1L1 GPC1 GPC4 GPC5 GPCPD1 GPHRA GPHRB GPN3 GPR107 GPR108 GPR137 GPR137C GPR146 GPR161 GPRC5A GPRC5C GPS1 GPS2 GPX4
GPX5 GRB2 GRK6 GRN GRSF1 GRTP1 GSDMD GSDME GSKIP GSN GSTA4 GSTCD GSTM4 GSTO1 GSTO2 GTF2E1 GTF2H3 GTF3C3 GTPBP1 GTPBP3 GTPBP8 GUF1 GUK1 GUSB GYS1
H1-0 H2AC12 H2AZ2 H2BC12 H3-3A H3C1 H4C1 HABP2 HABP4 HAGH HAMP HAPSTR1 HARS1 HARS2 HAUS2 HAUS3 HAUS5 HAUS7 HAUS8 HBEGF HBP1 HDAC1 HDAC11 HDAC2 HDAC5
HDAC6 HDAC7 HDGFL2 HDHD3 HEATR5A HECA HELZ HEMK2 HEPH HEPHL1 HERC3 HES4 HES6 HEXA HEXB HEXD HIBCH HIKESHI HINT3 HIP1 HIPK2 HIRA HIVEP1 HJV HK1
HLA-DMA HLA-DOB HLCS HM13 HMGB2 HMGCL HMGN1 HMMR HMOX1 HNF1A HNF4A HNMT HNRNPA1 HNRNPC HNRNPL HNRNPUL2 HNRNPUL2-BSCL2 HOMER1 HOOK1 HOOK2 HOXB3 HOXB4 HPRT1 HPS1 HPS3
HPS4 HPSE HRAS HRCT1 HRH1 HRK HSD11B2 HSD17B11 HSD17B2 HSD3B7 HSDL1 HSDL2 HSF1 HSF2BP HSPA13 HSPA2 HSPB6 HSPBP1 HSPD1 HSPE1 HSPE1-MOB4 HSPG2 HTATIP2 HTD2 HUWE1
HYAL2 HYCC2 HYKK HYOU1 IBA57 ICAM4 ID1 IDH3B IER5L IFNAR2 IFT25 IFT27 IFT38 IFT46 IFT74 IGF1R IGF2R IGFL2 IGFL4 IGSF8 IGSF9 IGSF9B IKBKE IKBKG IKZF4
IL10RB IL15 IL17RD IL1RAP IL5 IL5RA IL6ST ILF2 ILRUN IMMP2L IMMT IMPA1 INCA1 ING4 INIP INO80C INSR INTS1 INTS11 INTS12 INTS14 INTS2 INTS4 INTS6 INTS7
IP6K2 IPO11 IPO13 IPO4 IPO8 IQANK1 IQCH IQGAP2 IQSEC1 IQSEC3 IQUB IRF1 IRF7 IRF8 IRGQ ISCA2 ISG15 ISG20 ISG20L2 ISOC2 IST1 ISY1 ITFG1 ITGA1 ITGB3BP
ITPKC ITPRIPL2 JADE3 JAG1 JAK1 JARID2 JKAMP JOSD1 JOSD2 JRKL JUND JUP KANK2 KANK3 KANSL1 KARS1 KAT14 KAT6A KAT6B KATNBL1 KBTBD2 KBTBD4 KBTBD6 KCNA6 KCNAB1
KCNC3 KCNIP2 KCNJ11 KCNK2 KCTD2 KCTD20 KCTD5 KCTD7 KCTD9 KDELR1 KDELR3 KDF1 KDM3A KDM4B KDM5B KDM5C KDM6A KEL KHDC4 KHSRP KIAA0040 KIAA0232 KIAA0319L KIAA0930 KIAA1143
KIAA1586 KIAA1671 KIAA2012 KIF15 KIF18B KIF1C KIF21B KIF22 KIFC2 KIFC3 KLC1 KLC4 KLF10 KLF11 KLF2 KLHDC2 KLHDC4 KLHL2 KLHL20 KLHL25 KLHL32 KLK13 KLLN KMT2B KMT2C
KMT2E KMT5B KMT5C KPNA4 KPNA5 KPNA7 KPTN KRABD4 KRABD5 KRIT1 KRR1 KRT15 KRT18 KRT7 KRT8 KRT80 KRTAP2-3 KRTAP2-4 KRTAP3-1 KRTAP4-1 KRTCAP3 KSR1 KXD1 L1CAM L3HYPDH
LAMA3 LAMA4 LAMB3 LAMP1 LAMTOR2 LAMTOR4 LAP3 LAPTM4A LARGE2 LARP1 LARS2 LAS1L LBH LCA5L LDAH LDHA LDHB LDLR LEMD1 LENG8 LETMD1 LGALS4 LGALSL LGI1 LGR5
LHFPL1 LIAS LIFR LIMA1 LIMK1 LIMS1 LIN37 LIN7B LIN7C LITAF LMAN2 LMBR1 LMBR1L LMCD1 LMF2 LMNA LMO7 LOC645967 LONP1 LONP2 LONRF1 LOXL3 LPAR2 LPCAT4 LPIN1
LPP LPXN LRIG1 LRIG3 LRMDA LRP10 LRP6 LRP8 LRRC1 LRRC14 LRRC23 LRRC27 LRRC3 LRRC37A3 LRRC40 LRRC45 LRRC57 LRSAM1 LRWD1 LSM1 LSM10 LSM14A LSM14B LSS LTBP1
LTBP3 LTBP4 LTBR LUC7L2 LY6G6E LYPLAL1 LYRM4 LYSET LZTS2 MAB21L4 MACC1 MACROD1 MAD1L1 MAD2L1BP MAD2L2 MADD MAFK MAGI1 MAGI3 MAGOH MAGOHB MAK16 MALL MAML3 MAN2B1
MANF MAP1LC3B MAP2K1 MAP2K3 MAP2K6 MAP3K1 MAP3K12 MAP3K8 MAP3K9 MAP4K3 MAPK1 MAPK1IP1L MAPKAP1 MAPKAPK3 MAPKAPK5 MARCHF2 MARCHF8 MARF1 MARK2 MARK4 MARS1 MAS1 MASP1 MAST1 MASTL
MATCAP1 MAZ MBD6 MBOAT1 MBOAT2 MCAT MCC MCCC2 MCF2L MCL1 MCM7 MCOLN1 MCRIP2 MDM4 MDN1 MECR MED19 MED20 MED22 MED24 MED28 MED30 MED4 MED6 MEF2A
MEF2B MEF2C MEGF8 MEIS2 MELK MESD MEST METRNL METTL1 METTL14 METTL15 METTL25 METTL25B METTL26 METTL4 MEX3C MFAP3 MFAP3L MFN2 MFNG MFSD12 MGAT1 MGAT2 MGST2 MGST3
MIA3 MIB2 MICAL3 MIDEAS MIEF1 MIER1 MIGA1 MINK1 MISP MIX23 MKRN2 MKRN3 MKS1 MLEC MLH1 MLLT1 MLPH MLX MLXIP MMACHC MMS22L MMUT MNT MOAP1 MOB4
MORF4L1 MOSPD3 MOV10 MPC2 MPHOSPH8 MPI MPIG6B MPPE1 MPV17L2 MPZL1 MPZL3 MRM3 MROH7 MRPL1 MRPL13 MRPL19 MRPL2 MRPL34 MRPL37 MRPL39 MRPL4 MRPL40 MRPL43 MRPL44 MRPL45
MRPL47 MRPL49 MRPL54 MRPL9 MRPS17 MRPS2 MRPS24 MRPS27 MRPS31 MRTFB MRTO4 MSANTD2 MSANTD3 MSANTD4 MSI2 MSL1 MSL2 MSLN MSMB MSMO1 MSTO1 MTA3 MTBP MTCH1 MTCH2
MTERF1 MTERF3 MTF1 MTF2 MTG2 MTHFSD MTIF2 MTIF3 MTMR12 MTMR14 MTO1 MTPAP MTR MTRES1 MTREX MTRNR2L8 MTRR MTTP MTURN MTX1 MTX2 MTX3 MUC1 MVB12A MVD
MVK MVP MX1 MXRA7 MYEOV MYH14 MYH9 MYL11 MYL12B MYL9 MYLIP MYNN MYO15B MYO1C MYO9B MZF1 MZT2A N4BP1 N4BP2 NAA20 NAA60 NAB2 NABP1 NADK NAIF1
NAPRT NARF NAT14 NAT9 NATD1 NAV2 NAV3 NBEAL1 NBN NBPF14 NBPF3 NCAPD3 NCAPG NCAPH NCAPH2 NCBP2 NCBP2AS2 NCDN NCK1 NCK2 NCOA3 NDC80 NDE1 NDOR1 NDRG1
NDRG2 NDST2 NDUFA10 NDUFA11 NDUFA13 NDUFAF1 NDUFAF2 NDUFAF8 NDUFB11 NDUFB3 NDUFB5 NDUFB6 NDUFS1 NDUFS3 NDUFS7 NDUFV3 NECTIN4 NEDD1 NEDD4L NEDD9 NEK10 NELFB NEMF NEMP1 NET1
NEU1 NEURL2 NF1 NF2 NFATC2IP NFATC4 NFE2L2 NFIA NFIB NFIL3 NFKB2 NFKBIB NFKBID NFKBIZ NFX1 NFXL1 NFYC NGRN NHEJ1 NHP2 NIBAN2 NICN1 NIN NIPAL2 NIPSNAP2
NKAIN1 NKAIN4 NKAP NKAPD1 NKD1 NKIRAS1 NKIRAS2 NLE1 NLK NLRC5 NME1 NME2 NMT2 NNMT NOAZFP NOB1 NOC4L NODAL NOL10 NOL12 NOL4L NOL6 NOL7 NOLC1 NONO
NOP10 NOP56 NOP9 NOXO1 NPAS4 NPC2 NPHP1 NPHP3 NPIPB2 NPM3 NPTX1 NR1D2 NR1H2 NR1H3 NR2F2 NR3C1 NR4A1 NR4A3 NR6A1 NRBP1 NRDE2 NRG4 NRGN NRP1 NRP2
NRXN2 NSA2 NSMCE2 NSMF NSUN4 NT5C2 NTAQ1 NTHL1 NTN1 NTPCR NUAK2 NUCKS1 NUCLEOLIN NUDCD2 NUDCD3 NUDT16 NUDT16L1 NUDT18 NUDT5 NUFIP1 NUMA1 NUMB NUP107 NUP153 NUP155
NUP214 NUP37 NUP42 NUP58 NUP85 NUP93 NUP98 NUS1 NUTM1 NVL NXN NXNL2 NXPE3 NXT2 NYAP1 OAS3 OAZ2 OAZ3 ODAD3 ODAD4 ODR4 OGDH OGFOD3 OGT OLA1
OLFM2 OLFML3 OLR1 OPA3 OPTN ORC1 ORC2 ORC3 ORC5 ORMDL3 OS9 OSBP OSBPL2 OSER1 OTUB1 OTUB2 OTUD5 OVOL2 OXNAD1 P2RX4 P4HB PAAT PABIR3 PACRG PACRGL
PACSIN2 PADI4 PAFAH2 PAICS PAK1 PALD1 PALLD PAM PAPOLA PAPOLG PAQR3 PARD3 PARK7 PARN PARP1 PARP2 PARPBP PATL2 PATZ1 PAXX PBRM1 PBX1 PBX2 PBX3 PBX4
PCDH1 PCDHB2 PCDHGB1 PCGF3 PCGF6 PCIF1 PCK2 PCLAF PCMTD1 PCNA PCNP PCSK5 PCSK6 PCSK7 PCTP PCYOX1 PDCD2 PDCD7 PDE4A PDE4C PDE6D PDE7A PDE8A PDGFRB PDHA1
PDK3 PDLIM5 PDLIM7 PDP2 PDPK1 PDSS1 PDXP PEAK1 PECR PEF1 PELI2 PELO PELP1 PEMT PEPD PER1 PER2 PET100 PEX10 PEX11B PEX13 PEX3 PEX5 PFAS PFKFB2
PFKM PGAM1 PGAM5 PGAP1 PGAP2 PGK1 PHAX PHB1 PHF14 PHF19 PHF20 PHF21A PHF23 PHF5A PHF7 PHKB PHLDA1 PHLDB3 PHTF2 PHYKPL PICK1 PIDD1 PIERCE1 PIEZO1 PIGA
PIGC PIGG PIGL PIGM PIGN PIGO PIGT PIGV PIH1D2 PIK3AP1 PIK3C3 PIK3R4 PIM1 PIM2 PIMREG PIN1 PINX1 PIP5K1A PISD PITPNA PITX1 PIWIL2 PJA2 PKD1 PLA2G2E
PLAAT5 PLAGL2 PLBD2 PLD6 PLEC PLEKHA8 PLEKHF2 PLEKHG1 PLEKHH3 PLEKHO2 PLK2 PLOD1 PLPP3 PLPPR2 PLXNA2 PLXNB2 PLXNB3 PMCH PMEL PMM1 PMVK PNKD PNN PNO1 PNPLA4
POC5 POFUT1 POFUT2 POGLUT3 POGZ POLD4 POLE POLN POLR1A POLR1E POLR1F POLR1G POLR1H POLR2I POLR2K POLR2M POLR3A POLR3D POLRMT POM121L2 POP4 POR PORCN POT1 POU2AF1
POU2AF3 POU2F3 PPAN PPARD PPAT PPCDC PPEF1 PPFIA3 PPFIA4 PPFIBP2 PPIB PPIL2 PPIL4 PPIP5K2 PPM1A PPM1B PPM1L PPM1N PPP1CC PPP1R12B PPP1R12C PPP1R13L PPP1R15A PPP1R16A PPP1R2
PPP1R37 PPP1R3B PPP2R3B PPP2R5B PPP2R5C PPP4R2 PPP5D1P PPP6C PPP6R1 PPP6R2 PPP6R3 PPWD1 PRDM1 PRDM15 PRDX2 PRKAB1 PRKACA PRKAG1 PRKAR1A PRKCG PRKCH PRKCSH PRKD2 PRMT1 PRMT3
PRMT9 PROKR1 PROSER2 PROSER3 PRPF3 PRPF38A PRPF4 PRPF40B PRPF6 PRPF8 PRPSAP1 PRR11 PRR12 PRR14 PRR15L PRR5L PRRG1 PRRT1B PRRT2 PRSS16 PRSS2 PRSS23 PSEN1 PSIP1 PSKH1
PSMA6 PSMB1 PSMB4 PSMB7 PSMD12 PSMD13 PSMD6 PSME1 PSME2 PSME3 PSME4 PSMF1 PSTK PTBP1 PTCD1 PTCD2 PTCD3 PTDSS1 PTEN PTGER4 PTGES3 PTGS2 PTK2 PTK2B PTMA
PTOV1 PTPN11 PTPN23 PTPN9 PTPRO PTRH1 PUM1 PUM3 PURB PUS1 PUS7 PWWP2A PXK PXMP2 PXMP4 PXN PXT1 PYGO2 PYROXD2 PYURF QARS1 QPCTL QRICH1 QTRT1 R3HCC1
R3HDM2 R3HDM4 RAB11FIP2 RAB11FIP5 RAB20 RAB21 RAB22A RAB25 RAB26 RAB29 RAB3A RAB3D RAB40B RAB4A RAB4B RAB5B RAB5IF RABGEF1 RABL3 RAD18 RAD23A RAD50 RAD51AP1 RAD51AP2 RAD51D
RAD54L RAD9B RAE1 RALGAPA1 RALGAPA2 RALGDS RANBP2 RANBP6 RANBP9 RAP2A RARA RARB RARS1 RARS2 RASAL2 RASGRP3 RASL11B RBBP6 RBBP7 RBBP8 RBBP8NL RBFOX2 RBIS RBKS RBL2
RBM10 RBM12 RBM14 RBM22 RBM25 RBM28 RBM4 RBM42 RBM43 RBM47 RBM6 RBMX RBPJ RC3H1 RC3H2 RCBTB1 RCCD1 RCE1 RCN2 RCOR3 RDH10 RECQL RECQL4 RECQL5 REL
RELB RELCH RELT REPS1 RERE RESF1 RETNLB REV1 REXO2 REXO4 RFC1 RFC2 RFC4 RFNG RFT1 RFX1 RFX2 RFXANK RFXAP RGL2 RGS20 RGS3 RGS5 RHBDF2 RHOBTB2
RHOBTB3 RHOQ RHOT1 RHPN1 RHPN2 RIBC1 RIC1 RICTOR RIMKLB RIMOC1 RIPK2 RIT1 RLF RMC1 RMI2 RNASEH2A RNASEK RNASEK-C17orf49 RND3 RNF121 RNF135 RNF138 RNF149 RNF166 RNF185
RNF187 RNF214 RNF220 RNF225 RNF26 RNF31 RNF38 RNF43 RNF44 RNF5 RNF7 RNF8 RNFT2 RNPS1 ROR1 RP1 RPAP3 RPGRIP1L RPL10A RPL11 RPL12 RPL13A RPL14 RPL15 RPL17
RPL17-C18orf32 RPL18 RPL21 RPL22 RPL22L1 RPL23 RPL23A RPL26L1 RPL29 RPL35 RPL36AL RPL37 RPL38 RPL4 RPL5 RPL6 RPL7 RPL7A RPL9 RPLP1 RPLP2 RPN1 RPP14 RPP25L RPRD1A
RPS11 RPS14 RPS15 RPS15A RPS17 RPS18 RPS2 RPS27 RPS6KA5 RPS6KB2 RPS6KC1 RPS6KL1 RPS7 RPS8 RPS9 RPTOR RPUSD1 RPUSD2 RRM1 RRN3 RRP1 RRP15 RRP1B RSAD1 RTEL1
RTEL1-TNFRSF6B RTF2 RTL6 RTN2 RTRAF RUFY2 RUMY1 RUSC1 RUSF1 RUVBL1 RUVBL2 RWDD1 RXYLT1 RYR3 S100A16 S100A2 S100A4 S100A6 S1PR2 SAAL1 SACK1G SACM1L SALL4 SAMD4A SAMD4B
SAP18 SAP30BP SAP30L SAR1B SARAF SART1 SASH1 SAT2 SAXO5 SAYSD1 SBNO2 SCAF1 SCAMP1 SCAMP2 SCAMP3 SCAMP4 SCAP SCARB1 SCEL SCNN1A SCO2 SCYL1 SCYL3 SDC4 SDCCAG8
SDE2 SDHAF1 SDHC SDHD SDR16C5 SDR39U1 SEC14L2 SEC22B SEC23B SEC24C SEC24D SEC61G SECISBP2 SELENOK SELENOW SEMA3B SEMA3C SEMA3F SENP1 SEPHS1 SEPSECS SEPTIN1 SEPTIN8 SEPTIN9 SERF2
SERPINB1 SERPING1 SESN1 SET SETD3 SETD5 SETMAR SF3A3 SF3B3 SF3B5 SF3B6 SFMBT1 SFXN5 SGF29 SGPL1 SH2D3A SH3BGR SH3BGRL2 SH3BP4 SH3KBP1 SH3RF1 SH3RF2 SHBG SHKBP1 SHMT2
SHOC1 SIAH1 SIDT2 SIGIRR SIK2 SIKE1 SIM2 SIN3A SIN3B SIRAL2 SIRT1 SIRT2 SIRT6 SIVA1 SKA2 SLAIN1 SLC11A2 SLC12A7 SLC12A8 SLC12A9 SLC16A3 SLC16A4 SLC16A6 SLC18B1 SLC1A5
SLC20A1 SLC22A11 SLC22A23 SLC24A1 SLC25A1 SLC25A25 SLC25A28 SLC25A29 SLC25A3 SLC25A36 SLC25A42 SLC25A45 SLC25A6 SLC26A6 SLC2A1 SLC2A14 SLC2A3 SLC2A4 SLC2A8 SLC30A1 SLC30A5 SLC30A6 SLC35B1 SLC35B4 SLC35E1
SLC35E2B SLC35F5 SLC35H1 SLC36A1 SLC38A11 SLC38A12 SLC38A2 SLC38A6 SLC38A7 SLC38A8 SLC38A9 SLC39A1 SLC39A11 SLC39A13 SLC39A14 SLC39A3 SLC39A6 SLC39A9 SLC41A1 SLC44A2 SLC45A4 SLC4A11 SLC4A1AP SLC4A7 SLC66A1
SLC6A6 SLC71A2 SLC71A3P SLC7A5 SLC7A6 SLC7A8 SLC8A2 SLC8B1 SLC9A1 SLC9A6 SLCO2B1 SLCO4A1 SLCO5A1 SLF2 SLPI SLX9 SMAD6 SMAD7 SMARCA2 SMARCAD1 SMARCD2 SMARCE1 SMC1A SMDT1 SMG7
SMG8 SMIM12 SMPD1 SMUG1 SMYD3 SNAPC4 SNAPC5 SNAPIN SNF8 SNIP1 SNN SNRK SNRNP35 SNRPA1 SNRPB SNRPB2 SNRPD2 SNRPE SNUPN SNX10 SNX13 SNX16 SNX17 SNX19 SNX21
SNX29 SNX33 SOCS3 SOCS4 SOCS7 SOD2 SORBS1 SORBS2 SORBS3 SOWAHB SOX12 SOX7 SP1 SP2 SP4 SP5 SP6 SPACA9 SPAG16 SPAG5 SPAG8 SPATA24 SPATC1L SPATS2 SPATS2L
SPC24 SPG7 SPHK2 SPIN1 SPINK4 SPMIP4 SPOUT1 SPPL2B SPRED1 SPRING SPRTN SPRY4 SPRYD3 SPRYD4 SPSB2 SPTBN4 SPTLC1 SPTSSA SPTSSB SPTY2D1 SRA1 SRC SREBF2 SRF SRGAP2
SRGAP3 SRI SRP54 SRP68 SRPK2 SRPRB SRRD SRRM5 SRRT SRSF11 SRSF4 SRSF7 SRXN1 SSBP1 SSBP3 SSNA1 SSR1 SSTR5 SSU72 ST3GAL2 ST3GAL5 STAMBP STAP2 STARD10 STARD3
STARD5 STAT1 STAT3 STAU1 STIMATE STIMATE-MUSTN1 STIP1 STK11IP STK17A STKLD1 STMN3 STOML2 STON2 STRA6 STRADB STRAP STT3A STUB1 STX18 STX1A STX2 STX3 STX4 STX8 STXBP1
SUCO SULT1E1 SULT2B1 SUMF1 SUMO2 SUPT20H SUPT7L SUPV3L1 SURF1 SURF2 SURF4 SUSD6 SUV39H2 SUZ12 SVBP SVIL SVOPL SWI5 SYAP1 SYBU SYCN SYMPK SYNC SYNE2 SYNGAP1
SYNGR4 SYP SYPL1 SYS1 SYS1-DBNDD2 SYT12 SYT7 SYT8 SYTL5 SZRD1 TAB1 TACC1 TACO1 TADA3 TAF11 TAF15 TAGLN2 TANGO2 TARDBP TARS2 TBC1D10B TBC1D13 TBC1D16 TBC1D22A TBC1D25
TBCB TBCCD1 TBL1X TBL3 TBP TBXAS1 TCERG1 TCF19 TCF25 TCF3 TCF7 TCF7L2 TCFL5 TCP11L2 TDP2 TDRD3 TDRD7 TEAD1 TECR TEDC1 TEF TEFM TENM3 TENT2 TENT4B
TENT5B TEPSIN TERF1 TERF2 TERF2IP TESC TEX10 TEX12 TEX15 TFCP2 TFDP1 TFF1 TFIP11 TFRC TGFBI TGFBR2 TGIF2 TGIF2-RAB5IF THADA THAP2 THAP8 THBS3 THBS4 THG1L THOC1
THOC5 THOC6 THRB THUMPD1 TICRR TIMM13 TIMM44 TIPE1 TIPIN TJP3 TK2 TLE1 TLE4 TLE6 TLK2 TM7SF3 TM9SF3 TMA7 TMBIM1 TMC1 TMCC3 TMCO1 TMED1 TMED5 TMEM101
TMEM105 TMEM120A TMEM123 TMEM125 TMEM126B TMEM132A TMEM143 TMEM147 TMEM160 TMEM167A TMEM168 TMEM169 TMEM175 TMEM190 TMEM203 TMEM208 TMEM209 TMEM218 TMEM222 TMEM230 TMEM232 TMEM237 TMEM245 TMEM260 TMEM35B
TMEM39A TMEM39B TMEM41A TMEM42 TMEM45A TMEM50A TMEM60 TMEM69 TMEM87A TMEM87B TMEM8B TMEM9 TMEM94 TMPRSS11F TMPRSS13 TMPRSS4 TMT1A TMT1B TMTC4 TMUB2 TMX2 TNFAIP2 TNFRSF12A TNIP2 TNNC2
TNPO2 TNRC18 TNRC6A TNS1 TNS2 TNS3 TOB2 TOM1 TOM1L2 TOMM40 TOP2B TOP3B TOR1A TP53BP1 TP53INP2 TPD52 TPD52L2 TPGS1 TPM4 TPP1 TPPP TPR TPRG1 TPRG1L TRABD
TRAF2 TRAF4 TRAIP TRAK1 TRAK2 TRAP1 TRAPPC1 TRAPPC2 TRAPPC2B TRAPPC2L TRAPPC5 TRAPPC6A TRBV30 TRDMT1 TREX1 TREX2 TRIAP1 TRIB1 TRIB2 TRIB3 TRIM13 TRIM15 TRIM2 TRIM26 TRIM28
TRIM29 TRIM32 TRIM41 TRIM45 TRIM5 TRIM6 TRIM6-TRIM34 TRIM68 TRIM8 TRIOBP TRIP10 TRIP13 TRIP4 TRIP6 TRMT10A TRMT10B TRMT10C TRMT44 TRMT5 TRMT61A TRNT1 TRPV3 TRUB1 TRUB2 TSC1
TSC2 TSFM TSLIG2 TSN TSNARE1 TSPAN1 TSPO TSPYL2 TSR3 TSSC4 TSSK3 TSSK6 TSTD1 TTBK1 TTC1 TTC16 TTC17 TTC19 TTC21B TTC31 TTC4 TTC5 TTC7B TTC9C TTI2
TTK TTLL12 TTLL3 TTYH3 TUBA1A TUBA1C TUBG2 TUBGCP2 TUBGCP3 TUBGCP6 TUSC2 TWNK TXN2 TXNDC16 TXNDC5 TXNIP TXNL1 TXNL4A TXNRD2 TYW1B U2AF2 UBA1 UBAC1 UBB UBC
UBE2A UBE2C UBE2D2 UBE2D3 UBE2E1 UBE2F UBE2F-SCLY UBE2H UBE2I UBE2L3 UBE2S UBE2V1 UBE2V2 UBE2W UBE3C UBE4A UBE4B UBL3 UBL5 UBP1 UBQLN1 UBQLN4 UBR4 UBTD2 UBTF
UBXN1 UBXN6 UCKL1 UCP2 UFL1 UFSP2 UGCG UGGT2 UHRF2 ULBP3 ULK1 ULK4 UMPS UNC119 UNC119B UNC13D UNC45A UNC5B UNC93B1 UPF3A UPP1 UPP2 UQCC4 UQCC6 UQCRB
UQCRC1 UQCRC2 UQCRQ URI1 URM1 UROD USE1 USP1 USP14 USP16 USP19 USP21 USP27X USP3 USP39 USP42 USP48 USP54 USP6NL UTP20 UTP3 UTRN UVRAG UVSSA VAMP1
VAMP3 VAPA VASP VAV1 VCPKMT VDAC1 VDAC2 VIL1 VILL VIM VIPAS39 VMAC VMP1 VPS13B VPS25 VPS26B VPS26C VPS28 VPS29 VPS37A VPS37B VPS37C VPS39 VPS41 VPS45
VPS4B VPS50 VPS51 VPS52 VPS8 VWA8 WARS2 WASHC2A WASHC2C WASHC3 WASHC5 WDFY2 WDHD1 WDPCP WDR11 WDR18 WDR24 WDR26 WDR3 WDR31 WDR33 WDR4 WDR45B WDR53 WDR59
WDR6 WDR62 WDR70 WDR74 WDR75 WDR77 WDR81 WDR82 WDR83 WDR83OS WDR97 WEE1 WFDC3 WHR1 WIPI1 WIPI2 WIZ WRAP53 WSB2 WWC3 WWTR1 XAB2 XK XPOT XPR1
XRCC2 XRCC3 XRCC4 XRCC6 XRN2 YAP1 YARS2 YBX3 YIPF1 YIPF6 YIPF7 YJU2 YJU2B YKT6 YME1L1 YOD1 YPEL5 YWHAB YWHAE YWHAH YY1 ZBED11 ZBED4 ZBED8L ZBTB14
ZBTB21 ZBTB24 ZBTB26 ZBTB3 ZBTB34 ZBTB35 ZBTB37 ZBTB38 ZBTB41 ZBTB5 ZBTB7C ZC3H10 ZC3H12A ZC3H3 ZCCHC10 ZCCHC14 ZCCHC2 ZCCHC24 ZCCHC4 ZDHHC1 ZDHHC3 ZDHHC5 ZDHHC7 ZDHHC9 ZEB2
ZER1 ZFAND2A ZFAND4 ZFC3H1 ZFP1 ZFP14 ZFP2 ZFP36L1 ZFP69 ZFP91 ZFP91-CNTF ZFPL1 ZFTRAF1 ZFYVE21 ZKSCAN5 ZMAT2 ZMPSTE24 ZMYM2 ZMYND8 ZNF10 ZNF107 ZNF117 ZNF132 ZNF140 ZNF143
ZNF146 ZNF155 ZNF16 ZNF169 ZNF174 ZNF205 ZNF207 ZNF211 ZNF213 ZNF264 ZNF273 ZNF277 ZNF280D ZNF3 ZNF304 ZNF316 ZNF333 ZNF335 ZNF33B ZNF350 ZNF354B ZNF367 ZNF383 ZNF385B ZNF398
ZNF417 ZNF426 ZNF430 ZNF433 ZNF44 ZNF440 ZNF443 ZNF444 ZNF445 ZNF460 ZNF48 ZNF487 ZNF492 ZNF493 ZNF496 ZNF501 ZNF503 ZNF506 ZNF510 ZNF511 ZNF511-PRAP1 ZNF512B ZNF517 ZNF518A ZNF519
ZNF540 ZNF546 ZNF547 ZNF554 ZNF555 ZNF561 ZNF563 ZNF565 ZNF567 ZNF57 ZNF573 ZNF576 ZNF580 ZNF581 ZNF585B ZNF593 ZNF598 ZNF607 ZNF628 ZNF630 ZNF691 ZNF697 ZNF703 ZNF713 ZNF721
ZNF724 ZNF747 ZNF765 ZNF77 ZNF770 ZNF771 ZNF774 ZNF782 ZNF800 ZNF805 ZNF808 ZNF830 ZNF891 ZNF93 ZNFX1 ZNHIT3 ZNRD2 ZNRF1 ZNRF2 ZPR1 ZSCAN10 ZSCAN20 ZSCAN21 ZSCAN30 ZSCAN32
ZSCAN5A ZSWIM3 ZSWIM4 ZSWIM7 ZW10 ZWILCH ZWINT ZXDB ZXDC ZYX
